GO term: tRNA-dihydrouridine17 synthase activity
Species: Sus scrofa
Database: Gene Ontology annotations
Description: Catalysis of the reaction: a 5,6-dihydrouracil17 in tRNA + NAD(P) = H+ + a uracil17 in tRNA + NAD(P)H.
Identifier: GO:0102263
Parent terms: is a tRNA dihydrouridine synthase activity
Aspect: molecular function
Evidence codes: IEA electronic annotation

Genes annotated directly (1):
- DUS1L (dihydrouridine synthase 1 like): enables, IEA
